superficial layers of caudal presubiculum
Homo sapiens, Harmonizome dataset Allen Brain Atlas Prenatal Human Brain Tissue Gene Expression Profiles

Set type: tissue
Association: gene-tissue associations by differential expression of gene across tissues
Measurement: gene expression by microarray

High expression (1640):
COPS7B LDOC1 LOC100289290 SREBF2 USP5 SPNS1 DGAT1 RAMP2 FEZ1 MRPL16 CTDP1 MED16 MYC DDX56 NUTM2F MYO1E WDCP SNRPB2 PPP5C TRPC5 WSCD1 HOOK2 ARHGAP42 LOC100133920 CLSTN3
CNOT12 PAN2 APBB1 KAT5 MTHFD1L FTSJ1 SPRR2C SHISA9 NAGK KAT14 VPS33B CHMP6 LDB1 ATP13A1 OR7E91P ERAL1 RFLNB POU2AF2 TAF6L LSG1 WDR46 YARS1 DENND6B MAN1C1 POR
THRB RABIF ARFGEF3 PCDHB4 PIP4K2C UBL7 AUP1 CSRNP2 RANGAP1 MAP3K12 ADGRG5 EXOSC5 AP1M2 PPP6R2 BRD4 LINC00622 FARSA MED8 RABGGTA TMEM105 EXOC3 PRPF40B HDHD5 NTSR1 CAMSAP3
LOC254028 UAP1 RAD51D B4GALT3 CORO1B AKT1S1 SHB ADAMTS8 ALAS1 CCDC124 GFUS POU3F1 EI24 PGBD4 ZNF653 TRIM22 MBTPS2 RNPEP FAAH KLHL17 ADISSP EIF2S2 PLEKHG2 FKBP1A GRIP1
GPS1 SNUPN MAGIX DDX41 MCRS1 DLST RUSC1 PAGE2 MCOLN1 OVCH1 UBA1 PSMF1 COQ10A LOC100288570 METTL3 LY6G5B PKLR KCNK12 TBC1D25 KAT8 STX4 SLC27A4 LIG3 GPAM EXD2
CXCL8 PPID ATIC FARSB FRMD3 TNFRSF18 SPRR2A GMPPA EXOC2 EIF2B2 KCNB2 CACHD1 DHX30 POLR2E TMEM161A SNCB F11R NPLOC4 CNPY3 TOMM40 ATP2C1 POLD2 MED15 POLR3F INPP5E
TMEM53 MYD88 USP35 TUBA1A CXCR5 RHOV CTNNA2 SLC35H1 GMPPB PRR3 GET3 ERG28 MRPS27 PEX12 SH3YL1 NRBP1 TRMT2B YIPF3 FNTB DNAJB5 PSMC1P4 CLOCK SMAP2 RASD1 WDR18
CELSR3 CLN3 CTH CYP2D6 MRPS2 CACNB2 MRPL4 SLC68A1 MYCL RER1 PEMT DHCR24 MLLT11 MRPL24 LOC391334 TRIB3 GPN2 ZNF408 BLVRA ITPA RELA KLHL18 MTMR14 PAGE5 PIGQ
CYP21A2 RHBDD2 LRATD2 ARFIP2 NR4A3 CAPNS2 TKFC INO80D G6PD PAGE2B SNX32 LOC126170 PUS7 SLC7A1 BYSL CT55 GRID2IP PLPPR2 GGT7 SOWAHB LOC346329 NDUFS2 FOXJ2 PGAM5 LYPLA2
FLJ23867 PCDHGC3 AP2S1 GNB1 LOC100287704 ZNF75A BTBD6 PREB TOR2A DDX21 IMMT SPRYD3 MVK RNF24 UCK2 ZFP64 C1QBP COPG1 LOC646938 SH3RF3 SKIC2 TBL3 LRFN3 CIAO3 GTPBP3
HUNK SNAPC5 XPO5 MTO1 RANBP9 POLR1A CKAP5 CHLSN IDH3B CRSP8P CDK3 EMD TXNRD2 CNTNAP3P2 CSTF3 TMPRSS2 KLHL26 ATP2C2 THAP3 RAI2 ATOSB IMP3 FAM174B HSPA8 PGAM1P8
CCT8 SEC14L1 ACTBL2 GFOD2 CTSD EBNA1BP2 SBF2 PRSS42P TWF2 PPRC1 RUVBL2 RADIL ZNF142 PTCH2 ALDH2 RBM8A PCDH1 AAMP KLHL22 SH3PXD2B DDX11L2 CORO7 FEM1A PRPF31 NELFB
ZNF488 NOP2 PGD LOC414300 COPE ZFAND2B SCAMP5 MED27 CTAGE1 REG1CP CFL1 NUP188 PPP2R1A CCDC28B DOCK9 NISCH IER5 YRDC RIMBP2 BCKDHA JOSD1 PDAP1 SCD R3HDM4 C3orf80
SLC25A1 ACTL6B LEO1 ANGPTL5 DDX24 LRWD1 OR52L1 ATRN IL22RA1 GSS MARCHF9 ANKFY1 GBA1 TUT4 DUSP2 CYB5A OR4C15 MDN1 TMEM179 BTBD1 TEX11 PPP1R8 TRAP1 KMT2B GAL3ST3
ROGDI LOC100418883 HSF2 FAM120B REC8 GPS2 MLXIP NEBL CXXC1 AQP7 SCAF4 RUSC2 SLC52A2 ELOF1 PITPNM2 AARS1 AP1G1 TMED9 LSR KCNG1 ACSL1 CHMP7 CAMK1 ALDH8A1 USP21
SACK1H ALG2 FA2H CHSY3 CLBA1 BCS1L PACC1 FLJ32790 TSHZ2 ZNF441 DDX23 AGAP3 PANK4 MARS1 PRPS1 MED25 MTX1 COMMD7 CIRBP-AS1 U2AF1L4 NICN1 TMEM43 INTS4 ADRM1 STAG3L2
EIF2B1 NCKIPSD PHYHIP SMG8 SLC35B1 F8A1 TUBAP2 SPTAN1 ADCY3 PYM1 VN1R10P TSPEAR-AS2 FBXL18 DIXDC1 CYRIA UQCC6 MANEAL ATP6V1E1 PAQR4 RDH13 TAB2 CDC42SE1 TP53BP1 POTEKP PCCB
MACO1 ZNF641 GPAA1 MYADM TUFM GBA1LP LOC148709 SNX15 HEXA-AS1 DGLUCY NAT14 EIF3D DDX39B ELOA ANAPC1P1 VPS11 AP1M1 TTLL1 DAPK3 TMED3 NR1D1 SLC41A3 TRAPPC4 MADD AP2M1
ZNF34 SDHAP1 YJU2 ADPRS HCN3 DDX47 SOS1 BCAT2 ZNF517 SMIM1 GGA3 ACAD8 POLR3K SCG3 SLC6A6 SLC16A2 LORICRIN TIAM2 POLR1C CA9 GRINA CANT1 SPMIP4 UBE4B TXNL4A
GPRC5C CTAGE10P CTAGE11P RPL7L1 DPP3 LOC339352 STARD3 TERF2 EIF2B4 DBNL VPS16 NTF3 PIAS4 PDZD4 STIP1 PPP4C ANKRD46 SLCO4A1 STXBP2 PEX16 FASTKD3 DMAP1 ERI3 IWS1 EPHB6
METTL8 EP400 ABCF2 MRPL38 NOVA2 RRP7BP PFN1P2 HCFC1 MTCH2 NOP16 RALGDS FASTKD4 GRID1 NPR2 TRPC4 PCDHB1 KIRREL3 TMEM45B DDX49 HDHD3 PTOV1 TUBG2 ZMYM3 SLC46A3 CORO1A
GBGT1 PSMC1P9 NOMO2 FCRL5 TMEM145 PISD OTUB1 TSC1 DIS3 BEX1 NSUN4 ARHGAP23 LOC100129434 PPME1 LIPJ EML5 OR1N1 VARS1 HSD17B3 CTU2 BCAS3 MIGA2 MAPK3 PRICKLE4 TSC2
FCRL3 TRIP12 GH1 PSMD9 PNMA6A MED9 CAMKV ATF4 ATG4A FGF13 MAP2K2 PNPLA6 DUSP5 FAHD1 MRPS7 ZNF835 MRM3 ANKRD16 CAP1 GRAMD1A SI ELP1 CLN6 ARPC4 EIF4EBP1
FAHD2B BANF1 ANAPC7 LOC344967 CLDN9 SRC SEPTIN5 NBEAL2 ZNFX1 ACAP3 ACOXL KAT7 EFCAB3 NKPD1 SH3BP2 UVRAG RAB4B UTP6 PEX5 PMPCA RAB7A PRKAR1B PTGES2 SLX1A SLC75A1
RETSAT CETN1 NRSN2 TOP6BL CSMD2 DAZAP2 PRSS22 MPI LOC100132319 CSTPP1 EMC10 GDF9 CDIP1 ATAD3A UBE2MP1 PRMT5 MED26 FHL1 LOC100287590 TGFB3 PDCD2L TRAPPC11 OPRD1 PMPCB SSX2B
ZYX RNF112 AKAP4 NELFA GSR SLC19A1 HDLBP TOMM34 UST CLN8 FZD1 RTF1 ATG16L2 CD2 LSM10 SCFD2 DEDD2 B4GALT5 HEATR4 CACTIN ELMO2 EIF4H CDC27 PDCD6IP PHTF2
FDFT1 ZNF586 CEL CACNB1 LRRC3 OR2Y1 SDHAF2 ZNF132 GPR85 POLR2J2 RRAGB USP7 POTEI CTU1 SEMA4D SEC61A2 UNC5A SAP130 INTS5 FAM3A SEC22C DTNB SLC7A6 QTRT1 ELAVL3
UGT2B15 GPKOW PODXL2 GALNT10 PDCD1 TRAPPC3 SMYD5 PICALM KCNAB1 DBIL5P PGS1 HDGFL1 ACTR1A ZNF239 LHFPL4 MTFMT ANKRD20A7P TECTA FADS3 RNASEH1 FLJ38379 MRTFA SCAMP3 CNOT10 NKAIN1
EPS15L1 STMN1 ALS2 ACTB NIPA1 MAPRE1 SNORD14E NOLC1 TIFAB HS6ST1 LENG9 TDRKH MPZL1 MPV17L SRSF2 RAVER2 INO80 PLEKHM2 GRK2 CIMAP1A ANAPC5 CDK12 DNAJC14 FBXO6 OR6V1
RETREG3 SEC61A1 SCUBE3 PTPN5 GOT2 RAB5C CAPNS1 AZU1 SPATS2 UBQLN1 KATNIP WRAP73 CHRNB2 USP43 SLC71A1 CDK10 VAC14 MEIS3 PNO1 WDR24 UBE2M FMNL3 GCDH SYCN LYPLA2P1
PDXP NFRKB NT5M ZNF619 PSMB3 CCDC24 STYK1 DNAJB7 HNRNPM GORASP1 TARBP2 LOC642661 SLTM GALNT18 SIM1 FAM32A DDX19B DHX38 PARP2 SERPINB7 SLC16A13 IPO13 PID1 PCDHGB5 ASB8
PMVK SH3RF3-AS1 FLJ40712 CTAGE4 ZNF57 GALE KLHL35 FFAR2 KRTAP22-1 CAMK2B TNKS TEX261 PRPF4 APH1A CRMP1 CFAP20 VSTM4 FAM131B CRIP2 RAD52 PRR14 AZIN2 LOC284912 NAA60 SMG9
DOHH TTC4 PDE12 AQP9 ALG10B GDF1 HEATR3 DDRGK1 GAPDH STXBP1 APBB3 TRPC7 BCL9L ISYNA1 CCNH GPRC5D SCAMP4 SESN2 MDS2 MDH2 GTF2F1 USP19 TMEM59L TLCD3B NPAP1
PKP2 MYH9 SHBG CHST8 GARS1 MAP1S JAG2 OPN1SW ANKRD39 SPSB3 TM9SF2 FAM50A IGSF8 FCHSD1 CHKB SSH1 FIBP ACP2 PI4KA LENG1 UCK1 CHMP4A THPO TMEM121 NEIL1
HARS1 OR10R2 PIGU YWHAG UBE2J2 GTPBP4 DUSP3 VPS4A BCAP31 LRSAM1 MED24 FCRLB POLN ZNF540 B4GALNT1 IL1R2 MED12 ZDHHC8BP MLST8 RRP7A WRAP53 LINC00615 ENDOG SLC29A1 SIRT7
PRMT2 PFAS KDM1A ZNF318 DRG1 OSBPL2 CGREF1 SH3BGR IFT80 EBP HERC1 FBXL6 CR1 GPR137 GAPVD1 TAB3 OPN4 FAM218A PSMD3 RIOK2 MARCKSL1 RPP40 FBXW5 MYL12B KRTAP4-3
ENO1 RNF166 RAPSN IRF2BP1 SLC27A2 COL14A1 XKRY ATG13 ARPC5 TRPC4AP ZBTB48 LSM4 EIF4G1 PAM16 WFDC2 TRIM27 NOL9 TMEM108 SLX9P1 GTF3C5 AMER1 DPF1 ECD LOC339803 SIRAL2
THUMPD3 FHIP1B STK16 SH3GLB2 LMO4 POP7 CCL27 LCE3A TENM2 SMARCB1 GNB2 RNF40 DNMT1 ARHGEF11 LOC284009 ZNF10 SPATA2 B4GALT7 SLC38A11 NXF1 PQBP1 TPM3P9 PIP4P1 CDIPT DYDC1
KLF8 ST8SIA2 GID8 GALNT8 NAA80 FAM149A TUBGCP2 MRPS9 MLF2 TEX10 NSUN3 PICK1 APBA2 KPNA1 KCNQ1DN KDF1 ATP1A4 SLC61A1 PIGT PRELID1P1 RNF25 EPRS1 GGT8P SUGP1 CHERP
TIGAR SLC2A6 SLC67A2 RAE1 IARS1 PRDM15 TTI1 ZNF837 NTRK3 ENTPD6 POP1 POLR1B SEC16A CLPB TALDO1 KARS1 COPG2 SYMPK PRMT7 IRF3 PPP2R3A PTRH2 PWP2 RHOB RTL10
SLC35G4 HHLA2 COIL RNF32-DT TCEAL4 RNF34 TOE1 LRRC45 OR6K2 ATP13A2 KPTN MYH2 FUT5 RAD23A CDK5RAP1 PFDN6 TAGLN3 RNPEPL1 GPR12 SACK1F ACVR2A RASGRP4 VMA12 UBIAD1 ABHD13
KCNG2 SPPL3 ADD2 C1orf159 AHSA1 TBCD VPS26B MORF4L2 SART3 CTAGE9 MGC27345 XRN2 MYO1D DISP2 PAX8-AS1 CYTH1 NYAP2 SLC39A3 PHKA2 INPP5B EHBP1L1 NEU1 ZNF765 ACTG1P4 PROX2
PTGDR2 NAB2 DHCR7 ASCC2 DPAGT1 GMDS C1QTNF12 TTC5 USF2 SDHA CLPSL1 PPP1R15A ZDHHC9 SLC25A4 IRF1 RIPK4 SAP30BP TGFBRAP1 RUVBL1 SPRR3 AIRIM ZFTRAF1 MZF1 TUFT1 FTH1P14
BAP1 IKBKG VPS37A SHISA5 ELMO3 EEFSEC AP2B1 BTNL9 OXA1L ARG1 ZMYND19 POTEM NSG2 ZCCHC14 PEAR1 ADAP1 ATOH7 JAML SRD5A3 GTPBP1 GBA2 ATXN2 PPP1R13B DKFZp434L192 KIAA0930
DOK4 GNB1L REPS1 RNF187 ACAT1 LAS1L PER1 PPP2R2A SEC13 YDJC EIF3C AHCY MED22 MAGED2 SLC13A2 WDR74 LOC390760 KCNK15 LOC645181 COTL1 ISX SEC24C MGC45800 RFNG PDZD11
PHF23 CCDC106 DUOXA1 CDK16 XRCC6P5 AKR1C4 ARFRP1 NOL7 FAAP100 AP3B2 CRACD CCT5 RPS6KL1 SULT4A1 PLSCR3 PPAN-P2RY11 HLA-DRB3 MICALL1 ATXN2L SAG YTHDF1 DEFB119 NLRP6 SNIP1 MS4A8
GANC PRUNE1 SPRR2D OR51I2 FGD1 LINC00574 PNKP ODF1 ARHGEF9 LPIN2 MCPH1 MICAL3 ST3GAL4 ELK1 TAX1BP3 HSD17B7 ZXDB ZNF428 C11orf87 PLPPR1 ADIPOR1 UBAP2 MEN1 NOP9 TYW2
LRP11 PTK2B PROSER2 MBD5 CARS1 EXOSC6 ARK2N TCP10L OR6T1 ZNF507 CLUH RPP38 TRRAP TMTC1 UXS1 LOC284242 FAM131A PPP1R7 LHFPL1 TATDN2 PFKL RAB3D DYNC1H1 GPI RRP9
HPS6 XPO6 AIMP2 CMTR1 RNF144A GDI1 DDX18 BASP1-AS1 MARK3 SRR NRIP2 GRIK5 PFN1 RAB40C CHN2 TMEM39B CTC1 VPS25 TMEM63B SMPD1 NRDC LY9 OR4D11 CBX3P2 POLR3H
LOC100130331 TXNDC11 COQ4 FUT8 HM13 AKAP9 DPH7 ERCC2 AFAP1 CREB3 CPN2 IGFBP3 PRMT3 PNMA1 THAP4 BRD9 MSMO1 RANBP3 AP4B1 NCLN ADCY5 GAS6 MAPK7 PAGE1 MPND
FNBP4 MOSMO SCT PIN1P1 DALRD3 NBPF1 DCAF4 VPS8 ATXN7L3B GNL1 IRS2 GPR52 BOLA1 HCAR3 SGF29 METTL13 RRP36 TCF20 IDH1 FUCA1 SLC23A3 ECH1 TMED1 PPP1R18 SIRAL1
DNAJC13 OR7E5P DDX28 SLX4 ADCK5 ANKRD52 MAMLD1 CLPTM1L TMEM61 SERPINE2 DLG3 LMF2 UVSSA PLEKHO2 HECTD2 ASB7 CCT7 KDM2B OSBP TAS2R10 ZFP28 EGR4 PPP1R12C ZNF37BP PGAP3
MBLAC1 ZNF639 KRTCAP3 CDC123 ELOVL6 MYBBP1A MORC2-AS1 CTSA COPS7A CUL7 KIFC3 MON1A CELA3A FLRT2 CHFR BCKDK PPIA POLR1G RBM6 CUEDC2 ARHGEF2 MOS CSN1S1 CXCL17 FAM20A
ADGRG3 ZPR1 CMTM2 DPP9 GTF2B CHEK1 ZNF821 CHUK PGK1 PSAP TUBB LGALS4 ZNF252P-AS1 SETD5 RNF123 PPT2 NDUFB11 CNR2 WDR3 NFX1 ECT2L NOX5 TEX264 TMEM222 AKAP8L
LOC284600 DDX39A INTS6 CDC37 OSCAR TIGD5 VIPAS39 TSHZ3 ZNF706 POU5F1 STK35 CRELD1 LY6G6F PCDH11Y DIMT1 ACOT8 POLL RASSF1 NOM1 PIK3R4 ZBTB45 TTLL12 RPS21 FAIM2 CCT3
ACLY DRAP1 SIN3B MAGED4B ARHGDIA LOC653513 COX15 KCTD10 LINC00304 SLC36A2 SERPINC1 FAM234A CCDC12 FGF23 KCNS1 SLC20A1 ARF1 MYL3 LAMTOR1 INTS12 CTBP1-DT ELAC2 LINC00174 VPS37C NSFL1C
DNHD1 TMCO2 SERINC2 FOXG1 SNX19 CENPB C8orf33 LINC02210 NXPE3 ESYT2 DDX46 VDAC3 RTN2 TTC36 ZC2HC1C PTDSS2 CEP85 NCOA6 ATP5F1B HUWE1 MAFK LCNL1 JMJD7 ZNF205-AS1 SOFU1
H2BW2 FTO NOC4L KIAA0319 JPH2 OR2A4 PSMA5 ZC3H14 PCED1A GALNS ZNF773 MATN4 TSTD1 PRMT1 LPAL2 MORN4 CRIPT ZSCAN32 BLID LOC100130100 SNX7 BTBD19 GOLGA5 B3GAT3 ZFYVE19
HSP90AB1 MRI1 LETM1 FHL3 TSPYL5 WBP1L ZKSCAN7 ENTR1 CCT6A2P PDYN PCGF3 DCAKD MTOR PLPPR3 LHFPL6 ANGEL1 OR10G3 MBOAT4 RAD51B ABCA10 LSP1 LOXL3 SERINC3 OR4X1 LOC391722
CLIP4 NARS1 ACD TSPYL1 RALGPS1 C10orf95 CD2BP2 AHNAK2 DUSP4 PI4KB CAMK4 NUFIP1 LINC00839 PTPN9 SNTA1 MMP9 DNAJC5 RABGEF1 YJU2B LOC283788 ATP5MC1 CDC42 GRWD1 OR6M1 PINX1
COG1 NR1I2 ACOT2 TOP3A QRICH1 STAG3 ILF3 PCYT2 NSDHL IFFO1 FOXD4L4 PCDHB14 ZSCAN18 HARBI1 INO80B PSMA7 ARPC3P3 PABIR1 TSPYL6 RPAP1 PLD6 INTS11 LINC00942 GALR2 GDF3
SMIM12 PEF1 MECR SLC1A4 ZNF16 XPNPEP1 EXOC3L4 STX1B EFTUD2 C7orf25 CYP17A1 ARHGAP1 TVP23A FNDC1 CCND3 GTF2IRD1 PPP1R12B SPRYD4 DHH NDUFV1 TOP3B ATP2A1 OSM C15orf61 ATP6AP1
SMTN TBC1D3P5 ELL2 CCT4 UCHL1 GPR146 USP2 SLC35C1 COQ6 IL17RD ANAPC2 CNTNAP3 ZNF532 GAK MPP3 MSTO1 SEZ6L PLD4 TELO2 LBX2-AS1 PGBD5 SRF DHX37 DBX1 SPRR2E
IDUA EXOSC4 TMEM184A STK4 CNDP2 GPR78 SHQ1 PRR15 ERCC3 CHD4 TET2 LMTK3 GNB5 DNAJA3 TARS2 DNAJC7 UQCRC1 HID1 ASZ1 VCAN MIIP MAP7 SNAP47 CYP2D7 ABCA9
COASY IL17A TIGD1 RDH11 INPP5J MAK16 CIART SLC8A2 ADORA1 NEURL4 ALG12 CA5BP1 SPATA1 LAGE3 DHPS RAB33A PPP2R2D ARL8A CAMKK1 MTMR7 BHLHE22 KDM4C U2SURP RAC1 SLC17A9
PARVG CDS2 PDE2A MTFP1 TMEM74B INAFM1 IER2 SRP68 ADCY6 STYXL1 TBC1D26 SERPINA11 NCOR1 ZFPL1 LOC393078
